Organism: Danio rerio
Source: Alliance of Genome Resources disease annotations
Evidence codes: IEA electronic annotation

Associated genes (1):
- gba1 (glucosylceramidase beta 1): implicated via orthology, IEA based on GBA1 (Hsa)

Disease: Gaucher's disease type III
A Gaucher's disease characterized by later onset and slower progession of neurological deterioration compared to type II that has material basis in homozygous or compound heterozygous mutation in the GBA1 gene on chromosome 1q22.
Identifier: DOID:0110959
Synonyms: Gaucher disease, chronic neuronopathic type; Gaucher disease, juvenile and adult, cerebral; Gaucher disease, subacute neuronopathic form; Gaucher disease, subacute neuronopathic type; Gaucher disease type 3; Gaucher disease type III
Parent terms: is a autosomal recessive disease; is a Gaucher's disease
Child terms with annotated genes: Gaucher's disease type IIIC (1)
